Organism: Mus musculus (genes given as human orthologs)
Source: Harmonizome dataset MPO Gene-Phenotype Associations
Set type: phenotype
Association: gene-phenotype associations from phenotyping studies of knockout mice
Measurement: association by various assays depending on phenotype

Genes (8):
COL2A1, FLNB, GLI2, KIAA1217, MESP2, NKX3-2, PAX1, TBX18

Gene list: absent intervertebral disk
absence of the cartilaginous and gelatinous structure found between vertebrae (Mammalian Phenotype Ontology, MP_0004683)
Link: http://www.informatics.jax.org/searches/Phat.cgi?id=MP:0004683
